Organism: Homo sapiens
Source: DisGeNET, curated associations
Class: Disease or Syndrome

Associated genes (4):
- GPR143 (G protein-coupled receptor 143): score 0.44; GENOMICS_ENGLAND; 1 papers
- RARS1 (arginyl-tRNA synthetase 1): score 0.41; GENOMICS_ENGLAND; 1 papers
- RPGRIP1 (RPGR interacting protein 1): score 0.41; CTD; 1 papers
- ABHD12 (abhydrolase domain containing 12, lysophospholipase): score 0.40; GENOMICS_ENGLAND; 1 papers

Disease: Nystagmus
UMLS: C0028738
